Relations of Homo sapiens ZFPM2 in MSigDB transcription factor motif sets, through Pathway Commons

ZFPM2 has its expression controlled by ALX1; ATP12A; CDC5L; CDX2; FOXA2; FOXO4; GATA1; GATA6; GFI1; HNF1A; LEF1; MAZ; MECOM; MEF2A; PAX2; PAX4; PBX1; POU2F1; POU6F1; PRRX2; SP1; STAT5A; TAL1; TCF3; TCF4.
ZFPM2 has its expression controlled by TRAF4; ZHX2; ZNF384.